Organism: Homo sapiens
Source: SignatureDB (Staudt laboratory)

Genes (10):
FBN1, LOXL1, MFAP2, MFAP5, MMP14, PXDN, SERPINE1, SERPINH1, TFPI2, THBS1

Gene list: NORMAL MESENCHYMAL 2 NODE1615
